Signature: Breast_Rozenchan09_7genes
Species: Homo sapiens
Database: GeneSigDB
Source paper: PMID 19530251, 19530251_suppinfo71

Genes (6):
- CBX2 (chromobox 2)
- KIF3C (kinesin family member 3C)
- PIK3R3 (phosphoinositide-3-kinase regulatory subunit 3)
- SUMF2 (sulfatase modifying factor 2)
- TPM2 (tropomyosin 2)
- ZNF83 (zinc finger protein 83)
